Organism: Homo sapiens
Source: DisGeNET, all sources (part 2 of 2)
Class: Neoplastic Process

Score below 0.1, mostly text-mined, continued:
SEMA6A, PCDH10, ZBTB4, BRCA3, MIIP, TSPYL2, VSIR, ABCG4, MLST8, FBRS, IKZF5, CDCP1, MARCKSL1, VKORC1, FTO, BHLHE41, BIRC7, SRD5A3, CENPU, TBL1XR1, MAP9, WLS, PPP1R2C, ZKSCAN3, SLC44A4,
ZFP91, NPL, TXNDC5, DIAPH3, MAP1LC3B, TLCD3B, BCO2, CCDC8, REG4, MINDY4, RPAIN, AFAP1-AS1, TNS4, SNHG7, SNHG12, EAF1, SCIN, WNT3A, ABCC10, SLC25A21, MLIP, PYGO2, ORAI3, WDFY2, BATF2,
ANIB1, TWIST2, LARGE2, CANT1, EMB, VPS37A, NRG4, LYPD4, CREB3L4, PAQR3, KLB, AGR3, LRATD2, MAGEB6, SLC5A8, TMPRSS6, ZNF92, USP12, MED19, VWCE, HEPACAM, ZUP1, FOXK1, ASPM, H19,
HMGN2P46, TMSB15B, FFAR4, ARMH1, ACTBL2, PRAC2, SAP30L-AS1, NANOGP8, VGLL3, LIN28B, MIR106B, MIR122, MIR140, MIR144, MIR15B, MIR18A, MIR187, MIR25, MIR28, MIR296, MIR29C, MIR302A, MIR30E, MIR34C, POTEKP,
MIR328, MIR340, MIR342, MIR345, MIR376C, MIR372, MIR373, HCG11, MIR377, MIR379, MIR383, MIR429, MIR490, MIR493, MIR494, MIR497, MIR503, MIR505, KLKP1, POTEM, XAGE1B, XAGE1A, MIR539, MSMP, MIR572,
MIR605, MIR618, MIR628, MIR642A, SSX2B, SPANXA2, VTRNA2-1, MIR875, MIR744, MIR374B, MIR301B, MIR543, LOXL1-AS1, MIR1266, MIR1271, H3P41, MIR3622A, PCAT6, CCAT1, MICA, MIR4534, TRPM2-AS, AK6, TP53COR1, PCAT2,
PCAT29, PCSEAT, SNORD138, LOC110351180, MNS16A, H3P28, H3P40, ABCA2, ABL2, ABR, ACAT1, ACR, ACTL6A, ACVR2A, ADA, ADAM8, ADAR, ADH1C, ADH5, ADRA1D, GRK2, ADSL, TLE5, NR0B1, AIC,
ALAD, ALAS1, ALDH3A1, ALDH1B1, ALK, ALPL, AMFR, AMPD1, BIN1, ANPEP, AIRE, BIRC2, BIRC3, APOA1, APOC1, AQP8, APOD, AQP7, ABCC6, ARF1, ARG1, ARHGAP1, ARHGDIA, ARSB, ARSL,
ARSF, ARVCF, ASCL1, ASS1, ATF4, ATHS, RERE, ATOX1, ATP12A, ATP2A3, ATP5F1A, ATP5F1B, ATP6V0C, ATP7B, AVP, AVPR2, BAAT, BACH1, BBS2, BCAT1, BCL2A1, BCL3, OPN1SW, BGN, BID,
BIK, BLMH, BMP3, BMPR1A, BMPR1B, BNIP2, DST, BST1, BTF3, BTG1, BUB1B, SERPING1, MYRF, CACNA1D, SLC25A20, CAMP, CAPN3, CASP2, CASP5, CBR1, CCKBR, CCNA2, CCNE1, CD1D, CD3E,
CD9, CD14, CD33, CD34, CD36, SCARB1, SCARB2, ENTPD5, CD48, ADGRE5, CDC5L, CDC25A, CDC25B, CDC27, CDH10, CDH13, CDK6, CDKN1C, CDO1, CDR1, CLGN, CENPA, CENPE, CFL2, CGB3,
CHAD, RCBTB2, RCC1, CIRBP, CKS1B, CLCN2, CLCN3, CLIC1, CLK2, CCR1, CCR3, ABCC2, CNN2, CNR2, CNTN1, COL1A1, COL4A1, COL4A3, COL4A6, COL6A1, COL12A1, COPB1, SLC31A1, CPD, CRABP2,
CREM, CRH, CRHR1, CRKL, CRX, CRYAB, CRYBB2, CRYGC, CSF3, CSNK2A1, CST3, CST6, CTAA1, CTBS, CTH, CTNND1, CTSE, CTSH, CYBB, CYP2B7P, CYP2C19, CYP2C8, DACH1, DAPK1, DAXX,
DAZ1, DBI, DBN1, DCK, DDB1, DDB2, DDOST, DDX3X, DECR1, DES, CFD, DIO2, DIO3, DLD, DLST, DMD, DNASE1, DNASE1L1, DPYS, DRD1, DSC2, DSC3, DSP, DTYMK, DUSP3,
DUSP5, DUSP6, DVL1, DVL2, E2F2, TYMP, ECM1, ECT2, EEF1A2, EEF2, EFNA2, EFNA5, EFNB1, CELSR3, EIF2S1, EIF4EBP2, EIF4G1, EIF5A, ELANE, ELAVL1, ELF1, ELF3, ELF5, EMD, ENDOG,
ENPEP, DMTN, EPHA1, EPHA5, EPHB6, EPHX2, EREG, ERCC3, ERCC4, ERN1, FBL, ETV2, ETV3, EYA2, EZH1, F2RL2, F9, F11, F13B, FAAH, FANCA, FAT1, FBP1, FCGR2A, FCN2,
FDFT1, FEN1, FGF6, FGF11, FGF12, GPC5, FHL1, FKBP1A, FOXF1, FOXF2, FOXD1, FOXJ1, FOXD2, FLNB, FLOT2, FLT3, FLT3LG, FOLR1, FRA16D, FRG1, NR5A2, ADAM2, GAST, FUT3, FUT6,
FUT7, FZD2, G6PD, GAB1, GABBR1, GABRE, GAD1, GAD2, GAGE7, GALNS, GALNT3, GATM, GBP1, GBX1, GCG, GCHFR, GCK, KAT2A, GDF10, GFAP, GFRA1, GGT1, CBLIF, GJB1, GPC3,
GCLM, GLDC, GLI3, GLUD1, GNA12, GNB2, GNB3, GOLGA2, SFN, GPR4, NPBWR1, GPR31, GPR39, FFAR1, GRK5, GPS2, GRIA2, GSK3A, GSM1, GSTA2, GSTM5, GTF2H3, GTF2H4, GTF3A, BRF1,
GZMM, H1-1, HAS3, HCFC1, HCRTR1, HCRTR2, HELLS, HFE, HHEX, HIVEP1, HLA-C, HLA-G, HMGB3, HMGCS1, HNMT, HNRNPA2B1, HNRNPAB, HNRNPC, HNRNPH1, HOXA1, HOXA9, HOXB@, HOXB7, HOXC@, HOXD10,
HPD, HPGD, AGFG2, HRES1, HSD11B1, HSF2, HSPA2, HSPA6, HSPA7, HSPA9, DNAJB1, HTN1, HTR1B, ICAM4, MRPL58, ID2, ID3, IDH2, IFIT3, IFNA2, IGFBP4, IGFBP6, IL6R, IL6ST, IL10RA,
IL15RA, TNFRSF9, ILF3, IMPDH2, ING2, INHBA, INSL3, INSM1, IRAK1, IREB2, IRF1, IRF2, IRF7, ITGA4, ITGB3, ITPR2, JARID2, KCNA5, KCNN4, KIR3DL1, KLRB1, KNG1, KIF11, KPNA1, KPNB1,
KPNA2, KPNA4, KRT16, L1CAM, LBP, LCP1, LCT, LDHC, LGALS4, LGALS7, LHCGR, LIMK2, LIPA, LMNB1, LNPEP, LRP2, LRP6, LSAMP, LTA4H, LTA, LTBR, LTF, LY6E, LYN, TM4SF1,
M6PR, CAPRIN1, MXD1, MAG, MAGEA2, MAGEA6, MAL, MAN2C1, MAP4, MAPT, MAT1A, MB, MBL2, MCM3, MCM5, MAP3K3, MAP3K5, MEOX1, MEP1A, MGAT1, MGAT5, CD99, MID1, MITF, MPZ,
MYO1B, MSH5, MSN, MT1B, MT1E, MT1F, MT1H, MT1JP, MT1M, MT1L, MTAP, MTHFD1, MT-ND6, MTNR1A, RNR2, TRIM37, MUSK, MVD, MYCLP1, GADD45B, MYH11, MYLK, MYO1C, MYO1E, MYO5A,
HNRNPM, NAIP, CEACAM6, NBL1, NCAM2, NCK1, NDUFB2, NEK3, NELL2, NEU2, NEUROD1, NFIX, NID1, NNMT, NOS1, NOTCH4, NPPC, ROR2, DDR2, OAS2, OAZ1, OMP, OPCML, OPHN1, CLDN11,
P2RX5, P2RY1, P2RY2, PAK3, PAM, REG3A, PAX6, PBX3, PCBD1, PCDH7, PCDH9, SERPINA5, PCK2, PCNT, PCSK1, PCYT1A, PDE4A, PDGFB, PDGFRL, PDK1, PDK4, ENPP2, PDPK1, PEX6, PF4,
PFKFB3, CDK14, PGAM1, SERPINB5, SERPINB6, SERPINI1, PI4KA, PKLR, PKHD1, PLD1, PLD2, FXYD3, PLN, PLRG1, PLXNA1, PLXNA2, PMP22, POLA1, POLG, POLR2A, POMC, POU2F1, POU3F3, POU4F1, POU4F3,
PPID, PPL, PPM1A, PPP1CB, PPP1R1A, PPP1R2, PPP3CA, PRCP, PRKACA, PKIB, PRKAR2A, PKN2, EIF2AK2, PSPN, PROX1, PRSS3, MASP1, PRSS8, PRTN3, PSEN2, PSG1, PSG2, PSG7, PSKH1, PSMA5,
PSMB1, PSMB5, PSMB6, PSMB9, PSMC6, PSMD4, PSMD10, PSPH, PTCH1, PTGDS, PTGER1, PTGER2, PTGER3, PTK7, PTMAP4, QSOX1, PTPN11, PTPN12, PTPN13, PTPRC, PTPRK, PTPRN2, PTX3, NECTIN2, RAB3B,
RAB5A, RAB6A, RAB27A, RAB27B, MOK, RAG2, RALGDS, RAP1GDS1, RAP2A, RAPSN, RARG, RARRES2, ARID4A, RBBP5, RBMY1HP, RDH5, RDX, REG1A, UPF1, RGS12, RHEB, RHO, RLN1, RIT1, RNF2,
ROBO1, ROM1, RPL10, RPL13, RPL22, RPL29, RPL31, RPS6, RPS6KA1, RPS6KA2, RPS19, RPS24, RXRA, RYK, S100A1, S100A2, S100A7, S100A11, SAA1, SAFB, SAG, SALL1, TSPAN31, SAT1, ATXN1,
SERPINB3, SCN1A, SCN9A, SCTR, SRL, CCL18, CCL20, CCL21, CCL25, CXCL6, CXCL11, SDHC, SEC14L1, SEL1L, SEMG1, SRSF1, SRSF5, TRA2B, SFTPB, SFTPD, SH3BGRL, SHC1, SHMT2, ST3GAL1, ST3GAL3,
STIL, SKIL, SLC1A4, SLC2A5, SLC14A1, SLC19A1, SLC22A1, SMN1, SMN2, SMPD1, SMS, SIGLEC1, SNRNP70, SNRPN, SORD, SOX10, SOX15, SPAM1, SRPK2, SSRP1, SSTR3, STAR, STX1A, STXBP3, SULT2B1,
SUOX, SUV39H1, SYK, TAL1, TAFAZZIN, TBP, TBX5, TBXA2R, TCF12, TCF21, TCN1, TRBV20OR9-2, TMBIM6, TERF1, TF, TFAM, TGFBI, TGFBR3, TGM1, TH, THAS, THBD, THBS4, THOP1, THRB,
ICAM5, TLE3, TLR2, TSPAN8, TMF1, CLDN5, CLEC3B, TPD52L2, TPM2, TPR, NR2C1, TRAF1, TRAF5, HSP90B2P, CCT3, TRPC1, TSC2, TTF1, TTK, TTN, TYRO3, TYRP1, UBC, UBE2I, UBE2L3,
UBE2N, UBE2V1, SUMO1, UGT2B10, UNG, USF2, USP1, VCAM1, VDAC1, VEGFB, VGF, VHL, VIPR2, VIS1, BEST1, WIPF1, WEE1, WNT3, WNT7A, WNT10B, WRN, WT1, XDH, XPNPEP2, XRCC2,
XRCC5, YWHAH, ZFX, ZNF32, ZNF143, ZNF185, SLC30A1, SLC30A4, PTP4A1, PXDN, SEMA3B, ST8SIA4, DEK, DDX39B, TFEB, SEM1, ARHGEF5, TUSC3, CCDC6, SLC25A16, PTP4A2, CDK2AP1, GPR68, GAN, AKAP1,
ELL, TAM, ESS2, KDM5C, TRRAP, ACOX3, AXIN1, BAP1, FZD6, FZD7, SRPX, ULK1, STK24, SMARCA5, PPFIA2, PIK3R3, NIPSNAP1, ELP1, DGKZ, COPS3, YARS1, LY6D, STC2, USO1, NUMB,
TNKS, EIF3D, BECN1, MARCO, GALNT4, ABCC3, MBTPS1, ADAM19, RNGTT, HRK, CD164, CCNK, CDKL1, CD84, GGH, CCN6, ALKBH1, FCGBP, APLN, ZPR1, BUD31, CPNE1, SKAP2, NOL3, HIP1R,
RHBDL1, PKD2L1, AIP, PRC1, SYT7, CLDN8, CLDN1, DIRAS3, CDY1, USP10, SMC3, ARHGEF1, ATG12, PDCD5, DYRK1B, BUB3, SLC16A7, HACD1, DCLK1, VAPA, DLG5, IL32, CACNA2D2, MAPKAPK2, CYTH1,
ATP6V1F, TRIP10, TRIP4, CNOT8, VAMP3, SLIT2, UBE4A, ITGBL1, KL, TMPRSS11D, CDY2A, NCR1, QKI, AIM2, MAP4K4, GGPS1, PICK1, PCYT1B, ROCK2, SLC4A7, BAG5, BAG3, TP53I3, NRG2, MACROH2A1,
APOBEC3B, CREB5, RNF7, MICAL2, MDC1, LPIN2, CEP57, BLTP2, HERPUD1, SEMA3E, SART3, TCAF1, SNPH, STARD8, PIEZO1, SPOCK2, RNF40, SPATA2, GINS1, ZBTB24, RHOBTB1, UBAP2L, SV2B, MRC2, RABGAP1L,
MFN2, KIF14, CD302, DLEC1, MAGEC1, USP15, FGF19, TNFSF15, NUP153, CCS, RBX1, RCE1, HNRNPDL, SCO2, ABI1, BCL2L10, FRAT1, TROAP, SMC4, ABCC5, ABCB6, ACTR2, LRPPRC, ATP6AP2, RBM6,
TXNDC9, PSME3, EIF1, TOPORS, DDX39A, PSMD14, STX6, RIDA, POP7, IRX5, STAG1, UBE4B, EFS, SIGMAR1, BCAS2, MARCHF6, TNIP1, TFG, CITED2, IRF9, TUBB4B, MYL9, RACK1, NDC80, SPAG11B,
BASP1, RAPGEF3, SPON2, LYPLA1, FAM3C, GPNMB, MAD2L2, TACC3, MERTK, ZBTB18, NXF1, CREB3, SEMA4F, SEMA4B, APPBP2, CIB2, HYOU1, IPO7, HTATIP2, MRPL28, CCT4, CCT2, TACC2, SORBS1, SCGN,
SMC2, PRPF8, SH2B2, P3H4, SPAG5, POLR3G, TRIM16, IGF2BP1, CD226, TNFSF13B, B3GNT2, DLL3, USP39, UGT2B11, PLK4, GIPC1, DHS, POP4, ZNF266, NEK6, FRS3, FRS2, SRCAP, CCL27, ADAM28,
CFHR3, MALT1, JTB, BRD8, EHMT2, RNPS1, FASTK, RALBP1, STARD3, CBX1, RAB40B, YWHAQ, ADIRF, METAP2, SF3B2, TLK2, LILRA3, DSTN, ADRM1, DDX52, ABHD2, WWP2, TPPP, DIDO1, SPACA9,
ATE1, KIF3A, PLAAT3, SLC2A6, WIF1, ANXA10, POLI, AKAP13, DDX20, DUSP10, HPS5, PDCD10, PADI2, FILIP1L, PXMP4, DDX19B, KLF12, KLF8, SCN11A, CYP4F8, VSIG4, FKBP9, PHB2, CRIPTOP6, NLGN4Y,
COBLL1, NLRP1, FNDC3A, FASTKD2, CLSTN1, KHDC4, KLRK1, PLA2R1, SIRT2, SNW1, PTGR1, NINL, SPEN, PDZD2, WDTC1, TNIK, PDS5B, ENDOD1, NCOA6, SETX, CAND2, SWAP70, PPRC1, EPB41L3, SEPTIN6,
TTLL12, MLC1, RRS1, SIK2, MCF2L, FBXW11, SIN3B, NCAPD3, USP22, SYNE1, LARP1, CRTC1, MAU2, NCAPH, DICER1, COMMD3, KCNH4, ITGB3BP, TMED3, SF3B1, HEY2, HAAO, SCRIB, ANP32D, ANP32CP,
KAT6B, CDK20, DDAH1, FAM215A, CORO1C, DAPK2, ZMYND8, NTSR2, KPNA6, SSBP2, SNHG1, SLC7A11, PLA2G15, SH3BP4, SGK3, PRKD3, CADM1, FLRT2, TFIP11, CIZ1, SLC39A6, MTO1, PRDX5, BACE2, MGAT4C,
PARM1, DCAF12, BRMS1, MPC2, INTS7, RCHY1, NELFB, SOSTDC1, ADGRA2, ATRNL1, SENP6, RAB11FIP5, KLK13, GPSM1, PRPF31, TRPC4AP, SERBP1, TES, PTPN22, PHGDH, FBXL4, FBXW8, CNNM1, HEYL, GREM1,
GAGE12I, SNORA73B, SNORD48, GPR160, DNAI1, MLH3, NAAA, IL37, IL17B, GPR162, SIT1, PCDH17, LSM1, PDLIM3, BMP10, POLL, STK39, DESI1, HTRA2, EML4, TRIB2, NXT1, TBK1, BRD7, CLEC2D,
USP25, TMOD4, HOOK2, UBIAD1, SERTAD1, NRBP1, BAZ2B, LMCD1, NOP53, BICRA, EFEMP2, VSX1, ADGRE2, RRM2B, SMARCAL1, GEMIN4, ASAP1, CDON, SOST, VPS36, DESI2, PRLH, ATL1, MLXIPL, SH3GLB1,
RMDN1, IRAK4, HSD17B12, HSD17B11, DCXR, CRBN, CPA4, CRIM1, NT5C3A, TFDP3, SCAND1, TLR7, SPMAP2, CYP39A1, TLR8, PLAC8, PHF21A, SPG21, FZR1, ERVH-4, UBR5, POP5, EIF3L, MAGEC2, YTHDF2,
PRRX2, RHCG, ISYNA1, TRIAP1, CXXC5, SIRT7, SIRT6, IL23A, TRIM33, KLF13, TMBIM4, FKBP7, SARAF, ASB2, CYB5R2, CMPK1, STK26, RSF1, MAP3K20, BCL11A, S1PR5, DCUN1D1, NANS, SOX18, TERF2IP,
DGCR8, APBB1IP, ROBO4, DDIT4, GNL3L, DLL4, UGT1A5, EGLN1, UGT1A9, UGT1A3, TMED9, FEV, TRIM44, MBTD1, DYM, PGPEP1, ALKBH5, CASZ1, CDKAL1, LPCAT2, SDHAF2, PINX1, MARCHF1, MTNAP1, NOL8,
PTCD3, ATG16L1, OXR1, MED9, CDCA8, PRMT6, PBRM1, MAP1S, ARL8B, SETD5, ATAD3A, NAT10, PACC1, ASXL2, IMP3, QRSL1, ACOXL, FBXW7, LARP6, LAPTM4B, HJURP, STYK1, PPP4R1L, LRRC59, MCM10,
ZNF331, CDCA7L, IL17RB, SOX6, STAP2, AMBRA1, SLC39A4, DEPDC1, SYBU, HIF1AN, URGCP, MFN1, SLC30A6, KDM4D, ASF1B, CDC50A, DEPDC1B, CAND1, UBAP2, ACSS2, SLC50A1, PCDHB9, PCDHA8, TEX15, TEX11,
CTNNBL1, SLC7A10, METTL3, SLC2A9, EIF5A2, SLC2A4RG, GPR137, SPHK2, UGGT1, DPYSL5, SH3GLB2, C1GALT1, LXN, DUSP22, RGMA, AKR1B10, RAB25, CD177, APMAP, RTN4, PELI1, SALL4, ZNFX1, ZMIZ1, CEMIP,
AICDA, MTUS1, XPO5, GPR158, STAMBPL1, ARRDC3, PREX1, ARHGAP21, CFAP97, MRTFA, WDR48, TSHZ3, CHD8, SFMBT2, WDR19, RBAK, CCAR2, RHOU, OVOL2, OPRPN, SCAF1, SELENOK, RBM25, PRM3, GER,
ALOXE3, RXFP1, AFAP1, ERVK-5, EXOC4, BACH2, ELOVL5, SLC5A7, SRR, MCCC2, GAL3ST2, POPDC2, LRRC4, MOAP1, IFIH1, POPDC3, MMS19, PDLIM2, ABCG5, COP1, HHIP, DCLRE1C, INF2, SMURF2, ATPAF1,
MEAF6, EXO5, DEPTOR, P2RY12, IL25, SLC13A3, RASAL3, MRPL41, NDRG4, TMEM135, SLC2A11, DCTPP1, C1orf116, DHRS11, PLEKHF1, MMEL1, BCL2L14, PAGR1, EPS8L3, CDC73, OBI1, TCTN1, ADIPOR2, NAA16, RNASEH2B,
TIPE2, HSPBAP1, RTL10, ZDHHC14, SAP30L, ZNF322, E2F8, KDM8, TMC5, EPHX3, LPCAT1, GGNBP2, GRHL2, PLEKHH3, ELOVL7, RMI1, UBTD1, PANK2, PIF1, PTGES2, ASRGL1, EDEM3, MED28, FLAD1, TET1,
CEP70, PDCD1LG2, DUSP16, APOL3, KDM7A, SLC38A1, TRIM11, LBH, CDT1, SHARPIN, KIF18A, ELOVL3, INO80B, DOHH, MS4A8, PARP9, HSDL1, SLC25A18, KATNAL1, USP44, QRFPR, ATRIP, RNASEH2C, ARID5B, MRI1,
ALKBH7, TMEM79, ING5, BRMS1L, VMA22, AKT1S1, HOOK3, L3MBTL3, LCOR, MCM8, HOPX, FNDC1, AFAP1L2, KIF2B, DGAT2, ACCS, CBX2, BUD13, RSPO3, SLC35B4, RITA1, NUDCD1, UBASH3B, AJUBA, COX14,
RHPN2, TSPYL5, DIXDC1, GTPBP10, SIGLEC12, TGIF2LX, MACIR, FAM110B, GADD45GIP1, STARD13, CARMIL3, RCCD1, UBXN11, NLRP12, WDR20, GLYATL1, CHMP4C, PRDM6, IGSF8, LEMD1, ACP4, CGB5, FOXP2, SFXN1, CGB8,
FOXQ1, TP53INP1, PPP1R14A, EGLN2, EGLN3, PHF21B, NACC1, CDCA5, TXNRD3, UCN3, NLRP3, CYGB, LMTK3, ESCO1, MYSM1, GNRHR2, OSBPL10, C1QTNF3, UHRF2, TENT5B, CTHRC1, LRRC58, LRRC3B, SLC26A8, NIBAN1,
APOA5, SLC16A10, PCAT4, ANTXR2, ANKRD22, TMEM45B, CYP2R1, LRIG3, FGD4, RXFP2, MTFMT, CMTM3, TMEM219, MSI2, BACC1, EFCAB13, RN7SK, OSCP1, TANGO2, CMPK2, OSR1, FLACC1, KCNH8, CD200R1, PPARGC1B,
CD109, CKS1BP7, UNC5D, FOXR2, S100A16, DEFB104A, BPIFA2, ZNF280B, CACUL1, SOCS2-AS1, ST13P4, PRIMA1, GCOM1, DRAIC, ODF4, KCTD11, LINC00662, C1orf52, DNAJB7, COMMD1, PROM2, LRATD1, RMDN2, TAFA4, SGO1,
PYDC2, CREBRF, NKAIN2, AMOT, AMOTL1, FEZF1-AS1, PEBP4, MIR124-1HG, SLC35G1, DEUP1, PATE1, TAMALIN, SPRED1, ZNF433, PAQR7, ZNF366, DACT2, ASXL1, SYNPO2, DNAJB1P1, PTCRA, B3GNT6, PAOX, NSMCE1, CRTC2,
APOBEC3A, GKN2, CRYGEP, TMEM17, SPRED2, RPL22L1, TIGIT, RWDD4, CDY2B, HIPK1, SLC36A1, UNC5B, TBATA, TPCN2, SKA1, ZEB1-AS1, FAM13C, JMJD1C, SKA3, PI16, LINC00518, LRWD1, CDY1B, CADM2, CRMA,
CASC2, PCSK9, ST6GALNAC3, ZNF683, ANKS4B, BMP6P1, MAGEA2B, IFNL3, LINC00304, CXCL17, NWD1, ZNF875, RNF149, EPHA6, PABPC1P10, ZNF660, SNHG15, YIPF6, POTED, MT1DP, TAS2R64P, STING1, ZNF860, HSD17B13, KLRG2,
CXorf66, SOX2-OT, GEN1, NUP43, DNAAF3, SLCO4C1, RGSL1, KIF7, LINC01116, SNHG5, NSUN4, PEDS1, PEDS1-UBE2V1, SHISA2, HES5, LDLRAD1, LINC01138, SAMD5, GLIDR, LRRC26, SERPINA2, THA1P, USP17L9P, MEX3D, BCAR4,
LINC00683, HAGLR, CASC15, GASAL1, GTF2H5, MIRLET7D, MIRLET7F1, MIR10A, MIR10B, MIR124-2, MIR124-3, MIR127, MIR128-1, MIR135A1, MIR136, MIR142, MIR149, MIR181A2, MIR181C, MIR184, MIR190A, MIR196A2, MIR197, MIR199B, MIR208A,
MIR211, MIR216A, MIR24-2, MIR26A1, MIR30B, MIR7-1, MIR7-2, MIR7-3, MIR98, TNFSF12-TNFSF13, TBC1D3B, TBC1D3C, PIM3, TMEM41B, LOC440040, RNASEK, SUZ12P1, PLIN5, PSG8, ZFAS1, FOXB2, XRCC6P5, MIR135B, MIR151A, MIR302B,
MIR323A, MIR324, MIR326, MIR369, MIR370, MIR196B, MIR382, MIR384, MIR423, DEFB104B, DUXAP9, DUXAP10, PCOTH, MIR20B, MIR433, MIR451A, MIR410, MIR488, MIR491, MIR511, MIR202, MIR492, MIR432, MIR495, MIR498,
MIR525, MIR520B, MIR519D, MIR501, MIR502, MIR506, MIR486-1, MIR487A, LEF1-AS1, SNHG6, NR2F2-AS1, MT1IP, RASSF10, GAGE12G, MNX1-AS1, NAP1L6P, FABP9, LINC00273, SCFV, NCF1, SPAG11A, LGALS7B, GGTLC5P, SNHG20, SNORA2C,
SNORA80E, SNORA50A, SNORA55, SNORA50C, SNORD7, SNORD78, SNORD117, SNORD116@, MIR421, MIR449B, MIR556, MIR564, MIR573, MIR582, MIR588, MIR589, MIR590, MIR608, MIR612, MIR613, MIR616, MIR648, MIR92B, MIR652, MIR663A,
SNHG4, MUC5B, LINC00460, GGTLC3, GGT2P, KRT8P3, SPANXB1, SFTPA2, GAGE12C, GAGE12B, GAGE12E, GGTLC4P, RGPD2, TBC1D3, MIR671, MIR454, MIR802, MIR765, GAGE12F, MIR675, AA2, MIR541, MIR216B, MIR940, MIR887,
MIR939, TMPO-AS1, ZNF667-AS1, VPS9D1-AS1, SOD2-OT1, GAGE12D, KLLN, TRAP, AD12, CASC11, LOC100288966, H3C9P, ZNF783, MIR1284, MIR1182, MIR1246, MIR1247, MIR1296, MIR1256, MIR1231, MIR1299, MIR1307, MIR1207, MIR1825, MIR1297,
MIR1291, MIR1260A, MIR1180, MIR1908, MIR1303, BABAM2-AS1, MIR548J, MIR4319, MIR3162, MIR4288, MIR4295, MIR4286, MIR3184, MIR3619, MIR3648-1, LUCAT1, LINC00963, HOTAIRM1, VIM-AS1, IDH1-AS1, KLRC4-KLRK1, RNASEK-C17orf49, MIR4496, MIR4638, MIR4735,
MIR4723, ERVK-15, MIR4656, SPRY4-IT1, PSC, MIR5193, RBMS3-AS3, FALEC, NLGN4Y-AS1, APOBEC3A_B, ARLNC1, FOXP4-AS1, TBC1D3G, TBC1D3D, PANDAR, IFNL4, ELFN1-AS1, NCK1-DT, PCBP2-OT1, PCAT5, GHET1, TBC1D3E, TBC1D3I, CDR1-AS, RNU6-2,
FOXC2-AS1, ERICD, LINC02210-CRHR1, LINC01638, LOC105373985, UPK3B, CERNA3, XLOC_008559, XLOC_007697, XLOC_009911, PSLNR, MDC1-AS1, BUB1B-PAK6, PYDC5, CNE-2, LINP1, LOC110366354, STIN2-VNTR, DERPC, H3P7, H3P9, H3P30, LNC-LBCS

Disease: Prostate carcinoma
UMLS: C0600139
